3'-UTR-mediated mRNA stabilization
Schizosaccharomyces pombe, Gene Ontology annotations

An mRNA stabilization process in which one or more RNA-binding proteins associate with the 3'-untranslated region (UTR) of an mRNA.

Identifier: GO:0070935
Synonyms: 3'-untranslated region-mediated mRNA stabilization
Parent terms: is a mRNA stabilization
Aspect: biological process
Evidence codes: EXP inferred from experiment; IBA biological aspect of ancestor; IMP mutant phenotype

Genes annotated directly (3):
- cid13 (cytoplasmic poly(A) polymerase Cid13): involved in, IMP PMID:12062100
- csx1 (RNA-binding protein Csx1): involved in, EXP (happens during cellular response to oxidative stress) PMID:14633985; IMP (happens during cellular response to oxidative stress) PMID:17612531
- rnc1 (RNA-binding protein Rnc1): involved in, IMP PMID:12931193; IBA
